hTYR/AbTYR-IN-1
Homo sapiens, Probes & Drugs

Targets (5):
- PPO1: biochemical pActivity 5.45
- PPO2: biochemical pActivity 5.45
- PPO3: biochemical pActivity 5.45
- PPO4: biochemical pActivity 5.45
- TYR (tyrosinase): biochemical pActivity 5.63
